GO term: polyubiquitin modification-dependent protein binding
Species: Candidozyma auris
Database: Gene Ontology annotations
Description: Binding to a protein upon poly-ubiquitination of the target protein.
Identifier: GO:0031593
Parent terms: is a modification-dependent protein binding
Aspect: molecular function
Evidence codes: IEA electronic annotation

Genes annotated directly (2):
- B9J08_004568: enables, IEA
- B9J08_003578: enables, IEA
